Organism: Homo sapiens
Source: miEAA, miRBase Seed family mature

microRNAs (1):
hsa-miR-2681-5p

microRNA set: UUUUACC
